Gene set: BL440 (CREBBP)
Species: Homo sapiens
Database: Harmonizome dataset NURSA Protein Complexes
Set type: protein complex
Association: protein-protein complex associations by identification of protein in complex recovered using IP-MS
Measurement: protein complex by immuno-precipitation followed by mass spectrometry

Genes (98):
ACTC1, ACTG1, AHNAK, AHNAK2, API5, APOA5, ARNT, CDC5L, CHD4, CITED2, CLTC, CREBBP, CSNK2A2, CSNK2B, CSTA, DCD, DSG1, DSP, DUS3L, EEF1A1, EEF1A2, EIF3J, EP300, EPRS1, FHL3,
FLNA, FLNB, GTF2I, H2BC17, HCFC1, HNRNPA2B1, HNRNPC, HNRNPK, HNRNPM, HNRNPU, HSP90AA1, HSP90AB1, HSPA1B, HSPA1L, HSPA2, HSPA5, HSPA6, HSPA8, HSPA9, HSPB1, HSPD1, KPNA2, LARS1, LMNA, MATR3,
MKI67, MRTFA, MRTFB, NCOA3, NCOA6, NDRG1, NFRKB, NONO, NUMA1, PAWR, PCBP1, PCBP2, PRPF19, PTBP1, RELA, RPS27A, RPS3, SF3B1, SMARCA4, SMARCC2, SMC3, SPAG9, SPTAN1, SPTBN1, SRM,
SYNCRIP, TARBP1, TCOF1, TJP1, TOP2A, TP53BP1, TPR, TRIM28, TUBA1B, TUBA1C, TUBA3C, TUBA3E, TUBA4A, TUBB, TUBB2A, TUBB3, TUBB4B, TUBB6, UBA52, VIM, XRCC6, ZBTB2, ZNF639
